Gene set: hsa-miR-3915
Species: Homo sapiens
Database: Harmonizome dataset TargetScan Predicted Nonconserved microRNA Targets
Link: http://www.targetscan.org/cgi-bin/targetscan/vert_70/targetscan.cgi?mirg=hsa-miR-3915
Set type: microRNA
Association: target gene-microRNA associations predicted using nonconserved miRNA seed sequences
Measurement: association by computational motif search

Genes (519):
TTC39B, NT5C2, AZI2, PGRMC2, GXYLT1, ZNF124, TRIM22, TBC1D15, KCNK2, ZSCAN16, CALU, PASK, SLC68A1, PMP2, CNTLN, TAC3, NUDT12, MMP10, PABIR3, KMT5B, GPR146, PRIM2, RNPC3, SCP2, KLHL3,
ALDH7A1, C12orf71, HPS3, EPM2A, HLA-DQA2, IKZF2, DNAJC25, HVCN1, NADSYN1, POGK, ARPP21, LARP7, VCF2, AADAT, MS4A7, TTC13, KRT76, CRYBA1, IL1RAP, SLC26A4, ELL2, ADH5, TMA16, LMNB1, HAUS6,
IL5RA, HFE, MYB, CD200R1, PCSK5, BLOC1S2, LYVE1, KRTAP4-3, SLC16A7, PABIR1, C19orf12, CAMTA1, EGLN1, CAMK1D, CFLAR, ZNF250, ARHGAP23, DPYD, CCDC190, NEK3, LRRC37B, SFMBT1, H2BC12, APBB3, DNAJC5G,
ZNF560, TBC1D8B, TPGS2, CRIM1, CCL28, H2BW2, TTC8, MID1IP1, INTS6L, QTRT2, TBX3, ZNF493, HS2ST1, SMARCC1, UNKL, PSG3, ZNF257, SRP9, VPS50, TFF2, LYPLA2, TMEM254, PSG11, RBMS3, JAM3,
RNF152, CARD8, HOXB3, ICOS, DAO, TTC19, CEACAM8, DEPTOR, HLA-DRA, HEPHL1, CRELD1, SYN1, FABP7, TMEM184C, DHTKD1, ZBTB35, TPP1, SUMF2, NOS2, LAMP2, SCAND3, FUNDC2, PIKFYVE, TTC3, MYO1D,
GREM1, DRP2, NPAT, NRXN2, IL18BP, MUC20, CDCA7, ERCC6L2, SEPTIN11, RGS1, PSG5, OBI1, GTF3C1, LACTB2, GABRR1, LOC391322, CLDND1, MAPK1, DPF2, AKAP6, PIGB, NPHS2, POU1F1, PHF19, ADGRG7,
NCBP2, CRISP3, USP45, SRP72, CST9, TCHH, ZDBF2, CCDC60, CORIN, COQ7, RBM23, MSANTD3, FGF2, MTHFD2L, NRSN2, SUN1, WEE2, HINT3, ZFC3H1, CHST15, TTF2, CTSG, DLG1, GALNT15, SYNCRIP,
IFIT5, RHOV, CD84, KRTAP1-5, KSR2, PHLDA1, CA1, CCDC8, DCAF7, PCGF2, CCDC3, CLTRN, LUM, HNRNPC, PROK2, NPPB, AZIN1, COL8A2, SERPINB13, PDE8B, MYO6, CLEC6A, LHFPL6, HAS3, PPIP5K1,
TIAM2, PSMC6, PDIK1L, SLC6A16, MRPS35, HYAL1, MOSMO, PGM2, ZNF10, RUFY2, CLDN10, AMIGO2, TNS4, OSBPL10, INSM2, HAP1, AWAT1, EREG, LCK, MS4A14, KRTAP4-8, MED11, KRT24, CENPN, BFSP2,
RBBP9, DCP1A, MBL2, TVP23A, ZIC3, G2E3, SFTPA1, PBX2, SMARCD2, LUZP2, F9, GSG1, ZNF688, CFAP58, LAMTOR3, MX1, RIMKLA, SRRM4, BAGE, ERCC8, RHEX, ZYG11A, DCTN4, SMNDC1, PRH2,
SDS, KLHL20, RIOK2, MPV17L2, KAT2B, ZNF626, MICU3, FAHD1, IFI44L, UBL3, ZNF594, KRCC1, TRIM66, KRTAP4-11, HEMK1, ATG10, CD24, NBN, RBM17, PLEK, PNMA5, FCRL5, FAM20B, ZNF233, CPEB4,
H4C13, MRPS18A, CCPG1, GPR137B, TMEM132E, SCG3, SEPTIN9, PLAA, C7, CGN, GABRG1, NIBAN3, MS4A3, APIP, CLLU1, COMMD2, LANCL3, NEBL, CIMIP6, RAB33B, DIP2C, KRTAP4-9, RCAN2, WDR25, SLC18A1,
CD5L, IFI44, AQP9, C15orf32, RASGRP4, SERINC5, PRPF18, AAGAB, PARVA, PLXDC1, ANO6, ZCRB1, SLC10A4, RPP30, XCL1, IL17A, C1orf56, RBM12B, FECH, SMC2, ARHGAP19, TOR1A, PPIC, PLOD2, GSE1,
PUDP, PIK3CG, PHACTR2, ZBTB10, CHCHD7, RAB6C, LY6K, DKC1, SOSTDC1, DHFR2, USP6, RDX, GIN1, FOXRED2, ATG5, ZCCHC8, ZCCHC4, FBXL7, DOK5, TARP, PLA1A, PIGZ, ZNF20, DDI1, SYT10,
CDNF, DUSP6, CCDC15, CCDC170, ERO1A, REV3L, RELCH, OR2H1, ADGB, RAB39B, PRP4K, CDCP1, KCTD7, RIOK1, FAM169A, NDUFA2, CLEC7A, GULP1, LETMD1, ZSCAN23, SLC25A53, BRCA1, SLC35E1, RAB6D, ALDH1A3,
SPECC1, LAMP3, ZXDB, YLPM1, LCORL, FBN1, GPN1, RPL13A, RTL5, INMT, NRXN1, NAPB, ING3, SLC44A3, TASOR, SNX25, ECM2, AGO4, ARB2A, SCUBE3, GPR143, TMEM114, BCHE, CRNKL1, COX8C,
SENP2, USP1, MCHR2, MFAP5, CCER1, CDKAL1, C1orf115, ZNF169, PRKDC, CD1C, DEFA6, CEP57, SLC17A2, TRAF3IP3, OSBPL3, SCAF11, CDYL, KCNS2, KIF27, KIR2DS5, GABRA4, TRARG1, ZNF630, SNCA, GOLGA7,
NID1, OAT, DHX40, PCDHB16, PCDHA9, TMEM217, CASD1, ANOS1, ZNHIT6, MTCH2, CMKLR1, ATP9A, GRHL2, CALML4, GTPBP10, STS, SCARA3, MMAB, SLC35G3, ARMC8, DHRS2, GTF2E1, MPHOSPH8, VSX1, QRSL1,
MRGBP, PLEKHA8, PTPN11, METTL4, IQGAP1, CNDP1, GJC3, IFT70A, G6PC2, ICA1L, TMPRSS4, SERPINB9, PDE5A, NEK11, ABCB1, SLC13A1, NBPF3, CFL2, IGF2BP3, TMEM35B, VAMP4, SYNJ2BP, ATXN7L1, KNSTRN, COBL,
CREG1, CD1D, ZNF676, KATNBL1, PSME3, TANK, YWHAQ, ATP2C2, CLIC5, AMY2B, ENSA, MYO5A, TCF15, EIF5, HSD3B1, DAPK1, PDZD7, ABCG2, OSGIN2, NOX4, EXOC5, PHIP, SCARB2, AQP6, KALRN,
GPD1L, ACSBG2, DEFA3, BICD1, NRCAM, SPART, OXR1, LST1, FRMPD4, NTRK3, DNAH8, SLC46A3, DIAPH3, RAB32, SYAP1, SLC25A20, ZNF146, NFATC2IP, C4orf33
